Organism: Homo sapiens
Source: DSigDB
Evidence: ChEMBL activity

Targets (1):
- NFE2L2 (NFE2 like bZIP transcription factor 2): Potency 10322.5 nM

Compound: etodolac
